Set: negative regulation of hormone biosynthetic process (GO:0032353)
Species: Drosophila melanogaster
Database: FlyEnrichr library GO Biological Process GeneRIF Predicted zscore
Set type: genes predicted for the term from their co-expression with genes already linked to it

Genes (38):
- da (daughterless)
- fs(1)h (female sterile (1) homeotic)
- E(bx) (Enhancer of bithorax)
- nito (spenito)
- zld (zelda)
- chif (chiffon)
- Gug (Grunge)
- Pc (Polycomb)
- mahe (maheshvara)
- Cenp-C (Centromeric protein-C)
- Tlk (Tousled-like kinase)
- msl-1 (male-specific lethal 1)
- mnb (minibrain)
- Girdin (girdin)
- hop (hopscotch)
- skd (skuld)
- Kdm5 (Lysine demethylase 5)
- PDZ-GEF (PDZ domain-containing guanine nucleotide exchange factor)
- dx (deltex)
- Fs(2)Ket (Female sterile (2) Ketel)
- ADD1 (ADD domain-containing protein 1)
- Set8 (SET domain containing 8)
- stwl (stonewall)
- rno (rhinoceros)
- chm (chameau)
- DCP2 (Decapping protein 2)
- Ptp69D (Protein tyrosine phosphatase 69D)
- Nup153 (Nucleoporin 153kD)
- sl (small wing)
- Sirt1 (Sirtuin 1)
- east (enhanced adult sensory threshold)
- Sfmbt (Scm-related gene containing four mbt domains)
- lola (longitudinals lacking)
- hang (hangover)
- nej (nejire)
- H (Hairless)
- slpr (slipper)
- CtBP (C-terminal Binding Protein)
